microRNA set: GUGUCUG
Species: Gallus gallus
Database: miEAA, miRBase Seed family mature

microRNAs (1):
- gga-miR-6576-3p
